Organism: Mus musculus
Source: miEAA, GO Annotations indirect mature

microRNAs (1):
mmu-miR-149-5p

microRNA set: chromosome, centromeric core domain (GO:0034506)
